Golgi cis cisterna membrane
Aspergillus nidulans FGSC A4, Gene Ontology annotations

The lipid bilayer surrounding any of the thin, flattened compartments that form the cis portion of the Golgi complex.

Identifier: GO:1990674
Synonyms: cis-Golgi cisterna membrane; Golgi apparatus cis cisterna membrane
Parent terms: is a Golgi cisterna membrane; part of Golgi cis cisterna
Aspect: cellular component
Evidence codes: IBA biological aspect of ancestor

Genes annotated directly (2):
- ANIA_01076 (Zn(2+) transporter ZRG17): is active in, IBA
- ANIA_05347 (metal cation transporter MSC2): is active in, IBA
